Phenotype: Reduced radioactive iodine uptake
Species: Homo sapiens
Database: Human Phenotype Ontology gene annotations
Description: A decreased amount of uptake on the radioactive iodine uptake (RAIU) test, which utilizes a radioisotope of iodine to measure how much iodine the thyroid gland absorbs from the blood. The radioactive marker is measured 4-6 hours and in some cases also 24 hours after administration of the radioactive marker.
Identifier: HP:0031219
Parent terms: is a Abnormal radioactive iodine uptake test result

Genes with this phenotype in their diseases (14):
- DUOX2 (dual oxidase 2): Familial thyroid dyshormonogenesis (ORPHA:95716, occasional)
- DUOXA2 (dual oxidase maturation factor 2): Familial thyroid dyshormonogenesis (ORPHA:95716, occasional)
- HESX1 (HESX homeobox 1): Hypothyroidism due to deficient transcription factors involved in pituitary development or function (ORPHA:226307, very frequent)
- IYD (iodotyrosine deiodinase): Familial thyroid dyshormonogenesis (ORPHA:95716, occasional)
- LHX3 (LIM homeobox 3): Hypothyroidism due to deficient transcription factors involved in pituitary development or function (ORPHA:226307, very frequent)
- LHX4 (LIM homeobox 4): Hypothyroidism due to deficient transcription factors involved in pituitary development or function (ORPHA:226307, very frequent)
- POU1F1 (POU class 1 homeobox 1): Hypothyroidism due to deficient transcription factors involved in pituitary development or function (ORPHA:226307, very frequent)
- PROP1 (PROP paired-like homeobox 1): Hypothyroidism due to deficient transcription factors involved in pituitary development or function (ORPHA:226307, very frequent)
- SLC5A5 (solute carrier family 5 member 5): Familial thyroid dyshormonogenesis (ORPHA:95716, occasional)
- TG (thyroglobulin): Familial thyroid dyshormonogenesis (ORPHA:95716, occasional)
- TPO (thyroid peroxidase): Familial thyroid dyshormonogenesis (ORPHA:95716, occasional)
- TRHR (thyrotropin releasing hormone receptor): Resistance to thyrotropin-releasing hormone syndrome (ORPHA:99832, frequent)
- TSHB (thyroid stimulating hormone subunit beta): Isolated thyroid-stimulating hormone deficiency (ORPHA:90674, very frequent)
- TSHR (thyroid stimulating hormone receptor): Hypothyroidism due to TSH receptor mutations (ORPHA:90673, frequent)
